primary immunodeficiency disease
Homo sapiens, Alliance of Genome Resources disease annotations

An immune system disease that results when one or more essential parts of the immune system is missing or not working properly at birth due to a genetic mutation.

Identifier: DOID:612
Synonyms: antibody deficiency syndrome; antibody deficiency syndromes; hypoimmunity; immune deficiency disorder; immunodeficiency syndrome; immunological deficiency syndrome
Parent terms: is a syndrome; is a immune system disease
Child terms with annotated genes: autoinflammatory disease (100); immunodeficiency 113 (1); Schimke immuno-osseous dysplasia (1); lymphoproliferative syndrome (388); Griscelli syndrome (5); immunodeficiency 80 (1); immunodeficiency 81 (1); immunodeficiency 82 (1); immunodeficiency 84 (1); immunodeficiency 85 (1); immunodeficiency 88 (1); immunodeficiency 89 (1); immunodeficiency 90 (1); immunodeficiency 91 (1); immunodeficiency 92 (1); immunodeficiency 93 (1); immunodeficiency 95 (1); immunodeficiency 96 (1); immunodeficiency 101 (1); immunodeficiency 106 (1); immunodeficiency 107 (1); immunodeficiency 108 (1); immunodeficiency 109 (1); immunodeficiency 114 (1); immunodeficiency 118 (1); immunodeficiency 127 (1); immunodeficiency 133 (1); immunodeficiency 132B (1); immunodeficiency 132A (1); immunodeficiency 131 (1); autoinflammation, antibody deficiency, and immune dysregulation syndrome (1); immunodeficiency, developmental delay, and hypohomocysteinemia (1); sideroblastic anemia with B-cell immunodeficiency, periodic fevers, and developmental delay (1); NK cell deficiency (1); T cell and NK cell immunodeficiency (7); polymyositis (36); ectodermal dysplasia and immune deficiency (2); autoimmune interstitial lung, joint, and kidney disease (2); immunodeficiency-centromeric instability-facial anomalies syndrome (4); Fanconi-like syndrome (3); Riddle syndrome (1); immunodeficiency 38 (1); immunodeficiency 42 (1); immunodeficiency 20 (1); immunodeficiency 31B (1); immunodeficiency 31A (1); immunodeficiency 31C (1); immunodeficiency 21 (1); immunodeficiency 29 (1); immunodeficiency 57 (1); immunodeficiency 27A (1); immunodeficiency 27B (1); combined immunodeficiency (73); dendritic cell deficiency (1); immunodeficiency 39 (1); immunodeficiency 18 (1); immunodeficiency 44 (1); immunodeficiency 65 (1); immunodeficiency 43 (1); immunodeficiency 35 (1)
Further genes annotated only to more specific terms: 958
Evidence codes: IAGP association of genotype and phenotype; IDA direct assay; IEA electronic annotation

Associated genes (17):
- CASP8 (caspase 8): implicated, IAGP PMID:12353035
- CD209 (CD209 molecule): implicated, IAGP PMID:19264667
- FOXN1 (forkhead box N1): implicated, IAGP PMID:10206641
- IL2 (interleukin 2): implicated, IDA PMID:3048654
- IL2RG (interleukin 2 receptor subunit gamma): implicated via orthology, IEA based on Il2rg (Rno)
- IRAK1 (interleukin 1 receptor associated kinase 1): implicated, IAGP PMID:26075815
- IRAK4 (interleukin 1 receptor associated kinase 4): implicated, IAGP; IAGP PMID:26075815
- JAK3 (Janus kinase 3): implicated, IAGP PMID:25205547
- LIG1 (DNA ligase 1): implicated, IAGP PMID:1351188
- MAGT1 (magnesium transporter 1): implicated via orthology, IEA based on Magt1 (Mmu)
- MYD88 (MYD88 innate immune signal transduction adaptor): implicated, IAGP; IAGP PMID:26075815
- RAG1 (recombination activating 1): implicated via orthology, IEA based on Rag1 (Rno)
- TLR1 (toll like receptor 1): implicated via orthology, IEA based on Tl (Dme)
- TLR10 (toll like receptor 10): implicated via orthology, IEA based on Tl (Dme)
- TLR2 (toll like receptor 2): implicated via orthology, IEA based on Tl (Dme)
- TLR4 (toll like receptor 4): implicated via orthology, IEA based on Tl (Dme)
- TLR6 (toll like receptor 6): implicated via orthology, IEA based on Tl (Dme)

Associated genes: implicated, IAGP (19):
- CARD9 (caspase recruitment domain family member 9)
- CD4 (CD4 molecule)
- DOCK11 (dedicator of cytokinesis 11)
- DPP9 (dipeptidyl peptidase 9)
- DSG1 (desmoglein 1)
- FCHO1 (FCH and mu domain containing endocytic adaptor 1)
- IGKC (immunoglobulin kappa constant)
- IL27RA (interleukin 27 receptor subunit alpha)
- JAK1 (Janus kinase 1)
- LAMTOR2 (late endosomal/lysosomal adaptor, MAPK and MTOR activator 2)
- MPEG1 (macrophage expressed 1)
- POLE (DNA polymerase epsilon, catalytic subunit)
- PRIM1 (DNA primase subunit 1)
- PTCRA (pre T cell antigen receptor alpha)
- RPSA (ribosomal protein SA)
- STK4 (serine/threonine kinase 4)
- TET2 (tet methylcytosine dioxygenase 2)
- TLR3 (toll like receptor 3)
- TPP2 (tripeptidyl peptidase 2)

Shown not to apply (1):
- IRAK4 : not implicated, IAGP PMID:25886387
